Gene set: cerebral cortex
Species: Homo sapiens
Database: Harmonizome dataset TISSUES Text-mining Tissue Protein Expression Evidence Scores
Description: The surface layer of gray matter of the cerebrum that functions chiefly in coordination of sensory and motor information. (BRENDA Tissue and Enzyme Source Ontology, BTO_0000233)
Set type: tissue
Association: protein-tissue associations from automated text-mining of biomedical literature
Measurement: association by text-mining

Genes (1645):
BDNF, TH, FOS, PVALB, CHAT, ACHE, DRD2, HTR1A, GRIN2B, CALB1, GRIA1, NGF, DCX, CA4, GAD2, CREB1, RBFOX3, GRIN2A, PDYN, SYP, CALB2, GFAP, NPY, CNR1, GRM5,
SLC6A4, TAC1, CRH, SST, CASP3, MAPT, PENK, CHRNA4, MAP2, HTT, APP, GDNF, MAOB, GAD1, RELN, NPS, GRM1, CCK, NR3C1, COMT, NTS, SYN1, OPRM1, SOD2, APOE,
SLC18A2, GABBR1, PSEN1, GRM2, CORT, CDK5, CALM2, CALM1, CALM3, MAOA, NES, SLC1A2, BCHE, POMC, DDC, ADCY2, CAMK2G, NTF3, CA1, AKT1, SLC17A7, JUN, GRIA2, SMUG1, BAX,
PPP1R1B, ADORA1, MEA1, GPX1, GPX4, TPH1, GPX5, GAP43, CRHR1, NGFR, SLC6A1, FGF2, DLG4, DAD1, FOSB, HOMER1, GAL, MGAM, AIF1, NR3C2, DNAH8, CAT, IL1B, EIF4G2, GRIK1,
PRNP, GYPE, SLC17A6, ARC, BACE1, GRIA4, DNTT, SLC1A3, MARCHF7, HTR3A, HSPA4, CA13, ENO2, GLUL, ESR1, ADORA2A, DBH, GPHN, TRH, NTF4, MECP2, MAP4, SLC32A1, SDF4, NRGN,
GDF5, INS, LRRK2, PNOC, GSK3B, TACR1, DRD3, NRG1, SLC6A2, TAP1, PORCN, HTR2C, DECR1, DISC1, FMR1, DRD4, EGR1, NDUFB11, TBR1, NCAM1, SLC18A3, PHF1, DRD1, HCN1, MTOR,
GRM7, PTGS2, SYT1, HCRT, PAX6, SNCA, ABAT, GJD2, IGF1, MBP, PDE10A, MAP1B, PPP1R9B, DBN1, GRM4, ADCYAP1, SLC6A3, GRIN2C, PICK1, MME, KARS1, VIP, GRIA3, VIM, RICTOR,
GRN, PSENEN, SCN8A, FAAH, MAPK8, GLB1, ESR2, TARDBP, CNTF, TNF, S100B, RTN4, GCH1, HNMT, EIF2AK3, NEFH, EMX1, IGKV1-17, PAFAH1B1, SRC, CCKBR, CAMK2A, AQP4, TSPO, GNRH1,
CTBS, OXTR, MAPK3, NLGN1, AVP, FYN, DPYSL2, GRIN2D, HMOX1, GCDH, EMX2, ASCL1, GSR, HRH3, SEMA3A, NSF, DNM2, TP53, RGS4, RPIA, C9orf72, PITX3, GRIN1, ADA, BCL2L1,
CA3, GLS2, NEUROD1, PTPA, PANK2, H3-3B, H3-3A, H3-7, ALB, LEP, OPRL1, OLIG2, CAMK4, ACE, AIFM1, PRKN, FTH1, SLC17A8, MFGE8, NRTN, KCNQ2, CA14, AR, FTL, SHH,
GLS, TPH2, DTNBP1, NEFM, CAMK2B, BCL2, ERBB4, KCNC1, BSN, PTK7, HDAC9, MARCKS, PLA2G1B, VLDLR, HCN2, PLAT, LGI1, EPHB3, IL6, SYN3, HPCA, CAST, SNCB, CASP9, SLC1A1,
KCNA1, ASIC1, ACTB, PARP1, RAC1, ACTG1, CCKAR, SCN1A, SYN2, RAC3, PSEN2, PRL, NT5E, PTN, PDE4A, EPHA4, ADRA2A, SNAP25, NEUROG2, NTN1, GNA15, SCN3A, EDA, RAB3A, NOS3,
IDE, RTN4R, GAPDH, CDC42, FUS, GNA11, TNR, NOTCH1, DLG1, LSAMP, SHANK3, CA12, DLG3, GALR2, FGF1, PTPRZ1, GUCY2C, SV2A, PYY, CALCA, CNOT2, NPR1, NCAN, PREP, KCNA2,
PNMT, UCN, NOL3, STMN2, TUBA1A, STX1A, CRHR2, MAPK14, OXT, PINK1, FGFR1, NPAS4, NGB, PTEN, CDH2, CASP8, ADCY8, MMP9, SNAP23, GALR1, GRIP1, YWHAQ, GJA1, TRPV1, PTPRD,
RNASEH2A, GRM3, SHANK1, ATXN3, ITPR1, SYT4, NEFL, COX5A, ICAM5, GRM8, PCNA, CPLX2, TJP1, PTPN11, HSPA8, FOXP2, SRR, KCNA4, CARTPT, LRP8, KCNMA1, ANK3, CHRM1, UBE3A, NLGN2,
P2RX7, FEZF2, CTSD, PTPN12, GHRL, EFNA5, ODC1, GRIK4, SCG2, DLX1, CHRM2, NRCAM, BCS1L, SLC30A3, LHX6, PER2, KCNN3, DNM1, CTSB, HOMER2, SATB2, NEUROD2, GSX2, PPARG, LEPR,
SIRT1, HRH1, GSTA4, ADRA2C, TECTA, VAMP2, NTRK2, ALDH5A1, TACR3, ADNP, ATP13A2, ADCY1, PEBP1, MAP3K11, CPLX1, GSTA2, GSTA3, KCNQ3, MMD, KMO, RYR1, EN1, GSTA1, DBI, INSR,
CSN1S1, ADAM10, RASGRF1, CLU, CS, AADAT, FOXG1, DPYSL3, CARD17P, BECN1, RGS2, CSTB, CPE, CAMP, EPHA5, FKBP5, TRPC5, VGF, CD68, TCEA1, GNAQ, EHMT1, FABP3, INA, TNC,
EGR3, REST, ADCY5, GRP, ALPP, RPS6KA5, CBS, DLST, ELANE, CRMP1, SLC11A2, CA2, STAT3, NR4A2, RBM10, DDIT3, FN1, DNM1L, APOD, NFKBIZ, HDC, MRAP, FABP7, CNTN2, ALPL,
TF, EFNB3, SULT2A1, ALPG, SERPINA6, LHX2, SUCLG2, PANX1, ADAMTS2, GPR88, RASD2, NF1, HSPA1A, TSC2, KCNC2, CHRNA7, OPRK1, SEMA3F, NLGN3, SNCAIP, BCL11B, PLCB1, DMD, AHSG, CNP,
CREBBP, AGER, RGS7, SLC16A7, XPNPEP1, NKX2-1, MGLL, EPHB2, TMTC1, CP, DES, L1CAM, ITGAM, IL1A, DYRK1A, GPR162, HK1, APLP1, KCNJ10, DSCAM, ADCY3, MRPS7, WWC1, ITPR3, SNCG,
RPS6KB1, DHX9, NOS1, CAMKK2, APLP2, LDLR, SLC8A1, TGFB1, RGS9, ISL1, CDH8, TRIM37, DNMT1, ATF4, AMER1, HIF1A, TRNAU1AP, HDAC2, OTX1, DSE, CRYAB, THY1, GRIK2, CACNA1B, SEMA6C,
NRN1, IL1RN, THAP1, CTNND2, NTSR1, OTX2, SP8, SSTR2, ITGA2, SNAP91, NRP2, NCS1, NRXN1, ANOS1, SACS, ACO2, SP6, HTR2A, ADRA1D, EDN1, NFE2L2, HSD11B2, NPTX2, BCL2L11, PARK7,
TFRC, PSD, KIDINS220, SCN2A, CDC5L, RACK1, BCAN, LHB, KIAA0319, CACNA1C, NDEL1, GRIN3A, ADK, CHMP2B, EPHA7, PTPN3, APEH, SNAPIN, SOX2, GCG, MAG, ADCY7, CREM, CNTNAP2, MC4R,
PPP4C, SGCE, ADRA1B, DAO, GPER1, NPFF, KCNK9, OPA1, CXCL12, ARRB2, SERPINE2, VAPA, SLC8A2, ADRA1A, NPSR1, STX1B, MDH1, DNAAF4, EFNA3, KCNC4, SYNPO, SCGN, SGK1, DCTN1, APBB1,
UNC13A, PCDH11X, ARRB1, SOCS2, CLOCK, KCNJ11, HSP90AA1, GABRA1, UCN3, LAP3, HCRTR1, CALY, UBB, STAU1, RLN3, SHANK2, CHRM4, LRPAP1, IARS1, ADRB1, PDE4D, RGS7BP, ENO1, CDK5RAP2, SLC1A6,
ADCY4, NLE1, UBC, ADCY9, TAT, CHGB, CCL2, HTR1B, IL1R1, SSTR1, RCVRN, DLX5, LIMK1, TFAM, PTGDS, EIF2S1, MDH2, SIRT2, FLNA, NAA10, AMPH, SYT2, OCLN, HES5, MFN1,
PROX1, GABRA4, HTR5A, IMPA1, PGLYRP3, NPY2R, PROKR2, CTSS, CUX2, CX3CR1, PPP3CA, CASK, OGG1, ADGRG1, DCDC2, KNG1, VPS13A, MYEF2, RND2, ZNF804A, CHRNB2, TOR1A, VEGFA, CASP6, SRPX2,
NOTCH4, KIF17, TMEM245, ADCY6, NSG1, AVPR1A, PPY, MNX1, SLC2A1, SV2B, G6PD, NPBWR1, ZHX2, ASPM, OGDH, SEPTIN5, GABRA5, CNTN6, RPS27A, CABIN1, NRP1, MAPK1, GALR3, TNFRSF1A, GJB6,
NT5C1A, OPHN1, CHST3, SYNGAP1, ADRA2B, NEUROG1, PNMA2, CPEB1, CACNA1A, SORT1, ANKK1, TRPC3, IGF1R, PDE4B, HSPA5, HAND2, PKM, ARHGEF9, FGF8, IRF6, SPTBN4, DTNA, MT3, HEXA, KCNAB1,
SLC7A11, HTR1F, PRKAR2B, HMOX2, ST8SIA4, DLL1, TOMM40, LPP, PLK2, PCDH11Y, ROBO2, GLUD1, PPP1CA, MAP1A, DNAJB1, WFS1, ATG7, SYVN1, PPP3CC, DCC, HIP1, NOTCH3, LXN, EEF2, LHX9,
OMG, SYNPR, KCNJ4, CHGA, CLDN5, STRN, KCNJ12, TLR4, CCND1, NELL2, GPM6A, AGPS, UBE2K, STXBP1, GPR6, PLA2G6, DAOA, MMP2, PCLO, PACSIN1, RXFP3, TYRO3, OPN4, MAPK9, NPAS2,
TAAR1, DCLK1, ADO, SPTAN1, CHRFAM7A, ABCC8, PCDH17, SLC17A5, RIMS1, EGR4, PPIF, GABRA2, WNT3A, SYNJ1, PDE5A, CC2D1A, RET, NFKBIA, CAMK1, TTR, MCPH1, DLD, UNC13B, NPAS3, NPPA,
GPR37, RB1, CDNF, DAG1, UCP2, KCNA6, XIAP, POLG, FEV, MCHR1, KALRN, ST8SIA2, GBA1, SORL1, GLI3, SLC38A1, PER1, PTCH1, ABCB1, NEUROD4, ACP4, TMEM106B, PTGS1, TXN, TRPC4,
GABRB2, PROK2, FGFR2, ADCY10, DPYSL5, RHO, FKTN, ARPP21, TRPC1, HTR1D, F2, CABP1, HDAC5, ADRB2, CNIH2, MANF, EFNB1, MAP6, NAA50, NEUROD6, RPS6KA1, RD3, DPYSL4, CPEB3, LHX5,
GOT2, PTS, FKBP1A, PDE1B, SRF, ANXA5, PLXNA4, HTR4, SSTR4, VAMP1, SLC25A12, SRGAP3, CASP2, PDE2A, PRSS3, CDH4, VCP, LRRTM2, NEO1, PANK1, GALC, GHSR, LRRC7, MEF2C, PPP2CA,
SV2C, PTK2B, NR2E1, PSAP, CD4, TMOD2, SLC30A1, NR4A1, MDGA1, ARF6, LRP5, CTTN, UCN2, VSNL1, ACTN2, EZR, TMEM11, KLK15, ANPEP, SSTR3, EPHB1, RDX, RGS10, CELSR3, CX3CL1,
KCNH5, NEXN, MYO5A, JAK2, SPAST, IL1RAPL1, ATP11A, GUK1, HCN4, STX8, MSN, SERPINA2, LATS1, IGF2, SLC29A1, HDAC1, FGF17, INCA1, RPH3A, IDO1, HAP1, NAPEPLD, MTR, EIF4E, GAMT,
TARP, MAS1, PTH2, DAP, CLN3, SLC25A3, AVPR1B, NTNG2, NPW, PLG, KCNJ2, GRK2, HMGB1, IAPP, MAPK10, SYT10, SLITRK5, MDK, SMPD1, PHLPP1, HDAC4, JAG2, IDH1, RPS6, PLXNB1,
GOT1, CDH6, FASLG, NPY5R, NECTIN1, NOG, FOXP1, GHRH, TPM1, SLC4A10, PPP1CC, PPP1CB, KCNJ6, CBLN2, CLIP1, FOLH1, RYR3, RGS14, CAV1, PLXNA3, NRXN3, GJC1, NDUFV2, ELP1, MYRF,
HLA-DOB, ATXN2, CYP19A1, KCNJ3, GABRD, CALR, RORB, CDK4, HDAC6, APAF1, POU4F1, JUND, DNMT3B, PDE1A, DRD5, ENTPD1, XRCC6, EPOR, PLP1, RORA, NPTX1, CBLN1, PICALM, XBP1, ICAM1,
SNED1, EFNA2, CNOT1, PFKM, PSMC6, PKLR, SCN10A, LMX1B, PNKD, TAC3, KCNK2, HSPA1B, NAIP, KCNJ9, PPP5C, DICER1, SLC12A5, CYP46A1, NOS2, VPS35, ANK1, CNTFR, CHRM3, ACP3, ASTN1,
NTRK3, MMUT, TRPC6, PFN2, PCDH9, TIAM1, HSPA9, SUMO3, P2RX2, PPP1R12A, RND1, VDAC1, NFATC4, RGS8, COX4I1, ARPP19, PRDX2, NPC1, PGPEP1, SEMA3C, PKN1, KCNB2, AACS, B3GAT1, CD200,
SCX, SP4, CGA, EGR2, PLXND1, GNB5, ALDOC, H4C3, H4C2, H4C1, H4C6, H4C5, H4C4, H4C12, H4C11, H4C9, H4C8, NOC2L, H4C15, H4C14, IDH2, SIK1, H4C13, EDN3, H4C16,
FGF20, YWHAH, TIAM2, SPTA1, HAND1, PLA2G4A, CUX1, NCOA1, LMX1A, METTL13, CRTC1, PAK1, CDK5R1, GDA, ATP2B2, EPO, PAK3, CDH7, ELAVL3, WARS1, CST3, FKBP4, ALDH1A1, COPS2, ENTPD3,
ROBO1, PDXK, ZDHHC17, SQSTM1, SLC5A7, DDN, ARHGAP32, ACD, UBE2S, QDPR, EFNB2, NCSTN, SEMA3E, PPIA, PCDH10, CD44, FXR2, ARF3, WDR62, ATF6, GLI1, PPP3CB, SUMO2, LINGO1, ATP2B1,
LOX, ALOX5, PDE7B, PTPN5, DDO, PRIMA1, REM2, MPO, SULT1A4, YWHAE, KIF3A, PLEK, LGALS1, PTH2R, SHC3, PRSS12, NADK, MARK2, TAGLN3, JPH3, HRAS, GABRB3, PAH, PPT1, EDNRA,
KYNU, BLVRA, MFN2, TACR2, NPAS1, PDSS1, PPP6C, SLC6A7, SORCS2, KIF1A, EGFR, GUSB, AP1G1, SLC1A5, NPEPPS, PHB1, DIABLO, CXCR4, RASGRF2, SOX1, LIPC, NDE1, CPA6, AFDN, NFASC,
LRRTM1, ATP1A3, NPAT, CDH19, HSD11B1, SOCS3, DYNLT1, SIRT5, PAF1, HPRT1, KCNJ8, KYAT1, NPB, PPP2CB, MGP, GNRHR, C1QB, GLP1R, PSMB4, DNMT3A, ATG5, DLGAP1, KDM5C, BHLHE22, GSN,
DNPEP, TNS1, NDRG2, SULT1A1, GABARAP, CDKL5, SMPD2, RIPK1, MAP2K1, ASPA, MEIS2, KLK4, TRPM7, KLF10, FOSL1, PRKCI, PPEF1, EN2, ADORA3, QPRT, SH3RF1, CD59, SLC16A2, DKK1, MOG,
TAF1, EMG1, POU3F4, KCNK10, GLRA3, TXNL4B, SH3GL2, FZD1, CLN6, HTRA2, FGFR3, TSC1, DOP1B, DARS1, IRS1, DGKB, RIPK4, CHRNA5, EFS, PPP3R1, ARHGEF12, ITM2B, ITPKA, CYLD, MCF2,
UCHL1, B4GALNT1, HTN3, AGA, GRPR, SOD1, MAP3K12, GCLC, SLC25A14, SCN1B, SEMA4D, TYR, PANX2, HAAO, TRHDE, FARP2, KCNQ5, DEAF1, DLGAP2, CSAD, AGRP, MMP3, AP2M1, PGR, MAP2K4,
ADCYAP1R1, NPTN, ATP6V0C, HRH2, BCO1, EDNRB, DLGAP3, HGFAC, SNORA29, TPP1, FSCN1, DGCR8, RTN3, ERVW-1, TLK2, ATP6AP1, PSPN, CLN8, HSP90B1, ATF3, P2RX4, DUSP1, BMP4, KCNK4, ACKR5,
KIRREL2, GFRA1, CST7, CYP2D6, DENR, FEZ1, PEA15, PDE8B, AP1M2, PRSS21, IL2, MRI1, MAP3K5, ASIC2, NTSR2, NAPA, CHRNB3, PYGM, BIN1, CXXC5, GNPTAB, PPFIA1, SLC12A1, PRDX6, WNT5A,
REN, HTR3B, CCND2, STX3, PYGB, IFITM3, UNC5A, FGF14, RAP2B, PYGL, RAB1B, CTSC, IREB2, SAR1A, CKMT1B, NAGLU, TUBA1C, ATXN7, STAR, SDC2, ENDOG, C19orf12, CBLN4, NEDD4, TRPC7,
PFN1, CYP2E1, DUSP6, LMO4, CDR1, HSF1, LARS1, MEF2D, CSPG5, UNC5D, PCDH20, BACE2, GIT1, STAU2, PTPRF, ATP5F1B, SMO, DSCAML1, EIF4EBP1, HPCAL1, CLEC3B, MAPK7, COA8, PRDX1, CEND1,
FBXO17, H1-1, WNT7A, YWHAG, PDE7A, PTGES, SLC2A8, EPHA3, DTNB, SEZ6, VPS72, FOXO6, CCR5, CPAP, GPSM1, BMP7, SCO2, CLCN3, MCM8, RAC2, STIM2, MAP3K13, ATM, CHM, ARX,
ADAM17, ALS2, PRLH, MC1R, CRHBP, CDKN1A, NECAB1, NUMB, CCL3, PPP1R1A, RHEB, DAGLA, GHR, VIPR1, CRYGD, GAN, RTN1, TCHH, PGK1, CIC, IGBP1, IL18, ACO1, RRN3, KCNN2,
LMNB1, NHLRC1, STMN1, ADNP2, DNAJC5, TBX1, RGMA, HP1BP3, MDM2, PLCG1, MOBP, SEMG1, NTM, LAMB2, FGF13, SEPTIN7, CACNA1G, SEPTIN3, AGT, PLA2G7, SOX11, PLD1, UBQLN1, BOC, THOP1,
UNC5C, UBA52, BAIAP2, RAB8B, DYNC1H1, GLUD2, MAGI2, NACC1, PRCC, MAZ, CRYZ, CPB1, KCNH3, IL10, MIR137, LGALS4, PRG4, PNPO, MAPRE3, NDUFA1, BBC3, SYCN, SCTR, CLSTN2, KCNA5,
LHX8, REL, BNIP3, STIP1, ABCA1, SRGAP2, CCDC88A, CLN5, SIRT3, ANXA7, GNAL, PPFIA3, HMGCR, SOX5, ENTPD5, CDK16, ECE2, CASP7, KEAP1, SEMA7A, SLC22A3, EPM2A, RHOQ, TNFRSF19, PKD2,
RPS6KA3, NCDN, PCLAF, AKR7A2, DAB1, MLX, HDAC3, NQO1, PROM1, SLITRK1, GLRA1, ID2, RAPGEF2, GADD45B, SLC40A1, SLC9A5, FCSK, NETO1, TNFRSF1B, GPR55, JAKMIP1, EOMES, ADM, TRAPPC4, VSX2,
EEF2K, TFIP11, NMUR2, SPAG9, DAGLB, AMT, IMPA2, CYP2D7, CALHM1, SIRT6, FOXN4, LAMP1, RAB8A, DGKE, PER3, PPP1R15A, UBQLN2, MTHFR, FUT4, OXR1, BTNL2, ATOH7, HNF4A, CNTNAP1, UAP1,
STUB1, CSPG4, TGS1, LRFN2, RRAS, CCR2, PROS1, KLF9, MET, POU3F2, KCNAB2, IDH3B, SIRT7, VCAN, ABHD6, SEMA6A, DVL1, PCDH8, ADGRB1, CADPS2, CKAP2, DGKG, SLC4A8, NRG3, PLXNB2,
ARHGAP33, ARHGAP18, KCTD8, NR4A3, PCDH1, CRBN, ADGRB2, ARFGEF2, DHRS9, PADI2, PARD6A, MSRA, SARS1, CACNA1H, SEPTIN11, SLC10A4, TGFB2, STARD6, POLDIP3, GMFB, TTBK1, MCM2, NECAB2, DHCR7, KIAA0319L,
GSK3A, MICAL1, FTCD, POMGNT1, SURF1, ATXN1, ELAVL2, GPR85, PLAU, KLK1, CAV2, DIO2, NPPC, ATCAY, TIMP1, DBX1, RHOT1, FAT1, IL1RAP, KIF2A
